microRNA set: interleukin-1, type II receptor binding (GO:0005151)
Species: Homo sapiens
Database: miEAA, GO Annotations indirect mature

microRNAs (10):
- hsa-miR-106b-5p
- hsa-miR-125a-5p
- hsa-miR-17-5p
- hsa-miR-20a-5p
- hsa-miR-20b-5p
- hsa-miR-26b-5p
- hsa-miR-335-5p
- hsa-miR-519d-3p
- hsa-miR-92a-3p
- hsa-miR-93-5p
